Organism: Macaca mulatta
Source: Gene Ontology annotations
Aspect: biological process
Evidence codes: IEA electronic annotation

Genes annotated directly (3):
- ABL1 (ABL proto-oncogene 1, non-receptor tyrosine kinase): involved in, IEA
- CLN3 (CLN3 lysosomal/endosomal transmembrane protein, battenin): involved in, IEA
- EPHA4 (EPH receptor A4): involved in, IEA

Further genes annotated to more specific terms (7):
EGLN1 CAMKV RHOA KIF5B PRMT8 RAPGEF2 ZDHHC17

GO term: regulation of modification of synaptic structure
Any process that modulates the frequency, rate or extent of modification of synaptic structure.
Identifier: GO:1905244
Synonyms: regulation of synapse remodelling
Parent terms: is a regulation of synapse organization
Regulates: regulates modification of synaptic structure
Child terms with annotated genes: regulation of modification of synapse structure, modulating synaptic transmission (2); regulation of modification of postsynaptic structure (5)
